hsa-miR-4633-3p
Homo sapiens, Harmonizome dataset TargetScan Predicted Conserved microRNA Targets

Link: http://www.targetscan.org/cgi-bin/targetscan/vert_70/targetscan.cgi?mirg=hsa-miR-4633-3p
Set type: microRNA
Association: target gene-microRNA associations predicted using conserved miRNA seed sequences
Measurement: association by computational motif search

Genes (147):
- ARHGEF7 (Rho guanine nucleotide exchange factor 7)
- SMARCC2 (SWI/SNF related BAF chromatin remodeling complex subunit C2)
- FGF12 (fibroblast growth factor 12)
- SGTB (small glutamine rich tetratricopeptide repeat co-chaperone beta)
- RAP1GDS1 (Rap1 GTPase-GDP dissociation stimulator 1)
- TMEM74B (transmembrane protein 74B)
- SCARB2 (scavenger receptor class B member 2)
- DPYD (dihydropyrimidine dehydrogenase)
- DNAJB14 (DnaJ heat shock protein family (Hsp40) member B14)
- SMIM3 (small integral membrane protein 3)
- EIF2S1 (eukaryotic translation initiation factor 2 subunit alpha)
- RIC8B (RIC8 guanine nucleotide exchange factor B)
- SGK1 (serum/glucocorticoid regulated kinase 1)
- MTCL1 (microtubule crosslinking factor 1)
- SPOPL (speckle type BTB/POZ protein like)
- ZNF503 (zinc finger protein 503)
- HOXA5 (homeobox A5)
- CHST14 (carbohydrate sulfotransferase 14)
- SLC1A4 (solute carrier family 1 member 4)
- PIK3R3 (phosphoinositide-3-kinase regulatory subunit 3)
- KLHDC8B (kelch domain containing 8B)
- IGSF3 (immunoglobulin superfamily member 3)
- ZFAND3 (zinc finger AN1-type containing 3)
- RPRD1A (regulation of nuclear pre-mRNA domain containing 1A)
- RIOX2 (ribosomal oxygenase 2)
- EN2 (engrailed homeobox 2)
- ARHGAP42 (Rho GTPase activating protein 42)
- NF1 (neurofibromin 1)
- TSPAN33 (tetraspanin 33)
- WSB2 (WD repeat and SOCS box containing 2)
- LRP6 (LDL receptor related protein 6)
- GAB1 (GRB2 associated binding protein 1)
- SMAD5 (SMAD family member 5)
- FOXJ3 (forkhead box J3)
- TAFA5 (TAFA chemokine like family member 5)
- RPUSD4 (RNA pseudouridine synthase D4)
- ABI2 (abl interactor 2)
- KIF3A (kinesin family member 3A)
- RYBP (RING1 and YY1 binding protein)
- NLGN2 (neuroligin 2)
- SNAP23 (synaptosome associated protein 23)
- OSBPL7 (oxysterol binding protein like 7)
- HIC1 (HIC ZBTB transcriptional repressor 1)
- CYTH2 (cytohesin 2)
- AMIGO1 (adhesion molecule with Ig like domain 1)
- SP5 (Sp5 transcription factor)
- FAM120C (family with sequence similarity 120 member C)
- LUZP1 (leucine zipper protein 1)
- MEOX2 (mesenchyme homeobox 2)
- CCNY (cyclin Y)
- IFFO2 (intermediate filament family orphan 2)
- SNX27 (sorting nexin 27)
- MAP1LC3B (microtubule associated protein 1 light chain 3 beta)
- CSRNP3 (cysteine and serine rich nuclear protein 3)
- GNAI2 (G protein subunit alpha i2)
- FGF9 (fibroblast growth factor 9)
- SIN3A (SIN3 transcription regulator family member A)
- BCAM (basal cell adhesion molecule (Lutheran blood group))
- NFAT5 (nuclear factor of activated T cells 5)
- EEIG1 (estrogen-induced osteoclastogenesis regulator 1)
- WIZ (WIZ zinc finger)
- YTHDF1 (YTH N6-methyladenosine RNA binding protein F1)
- SEC63 (SEC63 protein translocation regulator)
- SOCS7 (suppressor of cytokine signaling 7)
- EFEMP1 (EGF-like fibulin extracellular matrix protein 1)
- MEP1A (meprin A subunit alpha)
- LINC01600 (long independently transcribed non-coding RNA 1600)
- SLC30A3 (solute carrier family 30 member 3)
- ANAPC16 (anaphase promoting complex subunit 16)
- DLX4 (distal-less homeobox 4)
- FBRS (fibrosin)
- MAP4K4 (mitogen-activated protein kinase kinase kinase kinase 4)
- NHSL3 (NHS like 3)
- STRN3 (striatin 3)
- NEURL1B (neuralized E3 ubiquitin protein ligase 1B)
- PGAP2 (post-GPI attachment to proteins 2)
- NALF2 (NALCN channel auxiliary factor 2)
- ABHD2 (abhydrolase domain containing 2, acylglycerol lipase)
- JAK1 (Janus kinase 1)
- TNS3 (tensin 3)
- PCDHGA9 (protocadherin gamma subfamily A, 9)
- PCDHGB1 (protocadherin gamma subfamily B, 1)
- PCDHGA8 (protocadherin gamma subfamily A, 8)
- PCDHGB3 (protocadherin gamma subfamily B, 3)
- PCDHGC4 (protocadherin gamma subfamily C, 4)
- PCDHGC3 (protocadherin gamma subfamily C, 3)
- PCDHGB7 (protocadherin gamma subfamily B, 7)
- PCDHGB6 (protocadherin gamma subfamily B, 6)
- PCDHGA3 (protocadherin gamma subfamily A, 3)
- PCDHGA2 (protocadherin gamma subfamily A, 2)
- PCDHGA10 (protocadherin gamma subfamily A, 10)
- PCDHGA11 (protocadherin gamma subfamily A, 11)
- PCDHGA12 (protocadherin gamma subfamily A, 12)
- PCDHGA7 (protocadherin gamma subfamily A, 7)
- PCDHGA6 (protocadherin gamma subfamily A, 6)
- PCDHGA4 (protocadherin gamma subfamily A, 4)
- PCDHGA5 (protocadherin gamma subfamily A, 5)
- PCDHGB2 (protocadherin gamma subfamily B, 2)
- PCDHGC5 (protocadherin gamma subfamily C, 5)
- PCDHGB4 (protocadherin gamma subfamily B, 4)
- PCDHGB5 (protocadherin gamma subfamily B, 5)
- PCDHGA1 (protocadherin gamma subfamily A, 1)
- SHANK3 (SH3 and multiple ankyrin repeat domains 3)
- PITPNA (phosphatidylinositol transfer protein alpha)
- MNT (MAX network transcriptional repressor)
- NGFR (nerve growth factor receptor)
- PRTG (protogenin)
- MAST4 (microtubule associated serine/threonine kinase family member 4)
- CCM2L (CCM2 like scaffold protein)
- DCC (DCC netrin 1 receptor)
- UBE2O (ubiquitin conjugating enzyme E2 O)
- TMEM260 (transmembrane protein 260)
- LGI4 (leucine rich repeat LGI family member 4)
- GON4L (gon-4 like)
- KCMF1 (potassium channel modulatory factor 1)
- PHF21A (PHD finger protein 21A)
- MAZ (MYC associated zinc finger protein)
- CFAP263 (cilia and flagella associated protein 263)
- SPTB (spectrin beta, erythrocytic)
- LHFPL4 (LHFPL tetraspan subfamily member 4)
- TRPS1 (transcriptional repressor GATA binding 1)
- TNKS (tankyrase)
- MEF2D (myocyte enhancer factor 2D)
- RLIM (ring finger protein, LIM domain interacting)
- CAMK2B (calcium/calmodulin dependent protein kinase II beta)
- SYT11 (synaptotagmin 11)
- AGPS (alkylglycerone phosphate synthase)
- KCNN3 (potassium calcium-activated channel subfamily N member 3)
- RUNX1T1 (RUNX1 partner transcriptional co-repressor 1)
- SYNGAP1 (synaptic Ras GTPase activating protein 1)
- TNRC6B (trinucleotide repeat containing adaptor 6B)
- RTF1 (RTF1 homolog, Paf1/RNA polymerase II complex component)
- SOX6 (SRY-box transcription factor 6)
- KCNQ3 (potassium voltage-gated channel subfamily Q member 3)
- SYNPO2 (synaptopodin 2)
- MCTP2 (multiple C2 and transmembrane domain containing 2)
- CUX1 (cut like homeobox 1)
- SPRY3 (sprouty RTK signaling antagonist 3)
- SH3TC2 (SH3 domain and tetratricopeptide repeats 2)
- SLC31A1 (solute carrier family 31 member 1)
- TMEM63C (transmembrane protein 63C)
- NFIB (nuclear factor I B)
- NAV1 (neuron navigator 1)
- STK38L (serine/threonine kinase 38 like)
- AFF2 (ALF transcription elongation factor 2)
- PARVA (parvin alpha)
- CBFA2T2 (CBFA2/RUNX1 partner transcriptional co-repressor 2)
